Organism: Homo sapiens
Source: miEAA, GO Annotations indirect mature

microRNAs (3):
- hsa-miR-195-5p
- hsa-miR-16-5p
- hsa-miR-10a-5p

microRNA set: positive regulation of endothelin production (GO:1904472)
